ZNF558 (zinc finger protein 558)
Homo sapiens, ChEA3 tissue library, ovary

Content: genes co-expressed with the factor in samples of this tissue

Co-expressed genes (300):
FBXO15, ZNF124, ZNF347, LRIG2, NAB1, DHX9P1, RP11-388M20.7, RP11-390M11.1, RP11-506B6.7, RP11-274J7.3, PAIP1P1, SLC25A16, AC004893.10, DPH3P2, GLRA3, RP5-827C21.1, DOCK11P1, TBC1D32, RPS27AP2, ZNF561, OR52X1P, ATXN1, MYCT1, ZNF577, ZNF627,
NANOGNBP3, ZNF506, CLPX, ZNF807P, RP11-293A21.2, RP4-575N6.2, PDE4DIPP4, RPL13P4, ZNF554, CTD-2014B16.2, GS1-44D20.1, P2RX3, POU6F1, ICA1L, CTD-3035D6.1, MTO1, FEM1AP4, BCLAF3, RP11-416N13.1, AC008746.5, RPS20P24, SLC35G4, CTD-2521M24.4, RPS8P3, SEC14L5,
SNX18P3, DUOX1, NDUFB4P11, MAST1, FKBP14, GAB3, CTD-2540L5.9, ZNF667, CYP7B1, ZNF546, TUBGCP5, RALGAPA2, DENND2D, CHEK1, TRIM13, NPIPA8, AL023806.1, MTND2P12, PABPC1L2B, SERINC4, TRNT1, RABGAP1L, KAT2A, SETP4, ADAM21P1,
RABL2A, RP11-211N8.3, RP11-578F21.3, PEX1, KRT18P31, FOXI3, MED18, MTCO3P22, ACBD4, PECR, RP11-176H8.1, FTH1P23, ZNF440, ZNF326, USP6NL, KAT8, ST6GALNAC5, IFT22, FAN1, HOPX, HNRNPA1P14, ZNF266, THAP5, NPIPA5, TMEM213,
FDPSP7, NPM1P26, SETD4, GTF3C2, AF011889.5, RPL23AP36, ANKRD13C, EEF1A1P22, SUCLG2P2, ZNF844, ZNF559, ZNF780A, RNF122, WDPCP, PGAM4, AMN1, CHST5, KCNQ5, DOK2, ZBTB3, ZNF333, GAPDHP46, DDX31, TPST1, DRAXIN,
FANCE, EEF1A1P15, LRRC2, TTC29, GFRA2, ZNF415P1, AC003002.6, ZNF674, GTF2IRD2B, TBC1D8, DPY19L3, SLC14A2, ZNF197, KANSL1L, ZNF763, TM4SF20, SUZ12P1, VWA5B1, ZNF8, ANKRD20A19P, ZNF439, SDF2, MKRN5P, ZNF665, ZNF43,
AC110926.4, CFAP74, YIPF4, MAN2B1, LAGE3P1, KLHDC10, ZNF737, RPL7P41, ATP9B, ZBTB35, LRTOMT, ZSCAN18, GIN1, PTDSS1, SPDYE9, NOL12, AL353898.1, ZSCAN5A, HAVCR2, ZNF595, ZNF549, TRIM22, CMSS1, SMIM7, PTCH2,
ZNF141, TAPT1, PRXL2C, ZYG11B, CNOT2, SLC35E3, CFAP46, ASB11, LNX2, TRIM71, CRYGN, PAEP, ZNF160, TIA1, FAM227A, RP11-404P21.8, CEBPZOS, PODNL1, ZNF791, MUC6, MIOX, SCAI, HOGA1, DNAJC22, CNKSR3,
BBS1, RP11-390P2.2, SHC3, RP11-510I21.1, ZNF286A, ATP6V1G2, NBPF3, KCND2, TMEM106B, KHDRBS3, ZNF564, ZNF426, RNF8, AGO2, CALML4, STEEP1, KYNU, UBL5, METTL5, PCMTD2, CLCC1, KREMEN1, DTWD2, RALGAPA1P1, EEPD1,
SWAP70, RPL5P4, RECQL5, ERCC4, C6orf118, MYOZ3, MTMR14, GS1-124K5.12, RHBG, ZBTB8A, TREM2, BLOC1S5, ZBTB44, ZNF136, ZNF121, DSTYK, MORC4, RBM11, POMK, AGO3, RBMXL1, KLHL24, MS4A10, TRIM52, CORO2A,
ZNF555, CCDC40, TMEM212, RPS6P25, CTD-2557P19.4, XRRA1, TBC1D3JP, CIRBP, KLRD1, LSAMP, LGMN, SLC4A5, ZNF683, HNRNPA1P54, ZNF471, SFT2D2, ZNF460, FEM1C, ZNF254, ZC3H11D, GOLM2, CMKLR1, ZNF268, CLN5, RP11-1264N5.1,
FAM228B, NOPCHAP1, PIK3C2B, PRORSD1P, FTH1P20, ASB3, NDUFS1, IFNGR2, OR7E94P, ZNF681, ZNF709, B3GNT2, C2, HSP90AB3P, ABCC9, BLOC1S6, ZNF700, CD300A, LINC00674, ZNF26, RPAP2, TLR5, ZNF3, KLF17P1, CFAP69
